MAN2C1
Homo sapiens, miEAA, NPInter precursor

microRNAs (11):
- hsa-mir-137
- hsa-mir-148a
- hsa-mir-148b
- hsa-mir-150
- hsa-mir-191
- hsa-mir-216b
- hsa-mir-24-1
- hsa-mir-29c
- hsa-mir-320a
- hsa-mir-6766
- hsa-mir-6838
